Gene set: Bone Marrow-L2-Precursor Myeloid Dendritic Dell
Species: Homo sapiens
Database: Enrichr library Azimuth 2023
Set type: marker genes of a cell type
Resource: https://azimuth.hubmapconsortium.org/

Genes (9):
- PAK1 (p21 (RAC1) activated kinase 1)
- CLEC10A (C-type lectin domain containing 10A)
- SAMHD1 (SAM and HD domain containing deoxynucleoside triphosphate triphosphohydrolase 1)
- ALDH2 (aldehyde dehydrogenase 2 family member)
- MNDA (myeloid cell nuclear differentiation antigen)
- PLBD1 (phospholipase B domain containing 1)
- IGSF6 (immunoglobulin superfamily member 6)
- FCER1A (Fc epsilon receptor Ia)
- RNASE2 (ribonuclease A family member 2)
